Gene list: SNU668
Species: Homo sapiens
Database: Harmonizome dataset CCLE Cell Line Gene Mutation Profiles
Description: cell line derived from stomach (Cancer Cell Line Encyclopedia)
Set type: cell line
Association: gene-cell line associations by mutation of gene in cell line
Measurement: gene mutation by hybrid capture sequencing

Genes (71):
ADAM28 ADGRG4 ADHFE1 AKAP6 AKAP9 APC ASPH AURKC BCL9 BRCA1 CAMK2D CARD10 CDH11 CEP43 CHRNA5 CLTC DACH1 DAPK1 DST DYRK1A EPHA3 ETV1 FLI1 FN1 GRIA3
GRIN2B HIPK1 HNF1A HSP90AA1 ILK ITPR2 KAT6A KAT6B KLK7 KRAS MAML3 MAP3K1 MAP3K14 NCAM1 NCOA3 NEK9 NPR1 NR1H2 NR2F1 NRK NUP214 OBSCN PDK4 PLCB2 PRKD2
PRKDC PRKG1 PXDN RECQL4 RICTOR RPS6KA5 RPS6KB1 SCRIB STAT5A STK25 STK31 TAOK3 TLK1 TNNI3K TP53 TP63 TRPS1 TTN VEGFC YAP1 ZNF423
